# GOBP_CELLULAR_RESPONSE_TO_BRAIN_DERIVED_NEUROTROPHIC_FACTOR_STIMULUS

Organism: Mus musculus
Source: MSigDB 2026.2.Mm, GO biological process

cellular response to brain-derived neurotrophic factor stimulus

Members (11):
- Dlg1 (discs large MAGUK scaffold protein 1)
- Eef2 (eukaryotic translation elongation factor 2)
- Eef2k (eukaryotic elongation factor-2 kinase)
- Gria1 (glutamate receptor, ionotropic, AMPA1 (alpha 1))
- Gria2 (glutamate receptor, ionotropic, AMPA2 (alpha 2))
- Grip1 (glutamate receptor interacting protein 1)
- Nfkb1 (nuclear factor of kappa light polypeptide gene enhancer in B cells 1, p105)
- Ntrk2 (neurotrophic tyrosine kinase, receptor, type 2)
- Sh3gl2 (SH3-domain GRB2-like 2)
- Tmem108 (transmembrane protein 108)
- Wasf1 (WASP family, member 1)

Exact source: GO:1990416
